GO term: calcium ion homeostasis
Species: Xenopus tropicalis
Database: Gene Ontology annotations
Description: Any process involved in the maintenance of an internal steady state of calcium ions within an organism or cell.
Identifier: GO:0055074
Synonyms: regulation of calcium ion concentration
Parent terms: is a monoatomic cation homeostasis; is a inorganic ion homeostasis
Child terms with annotated genes: intracellular calcium ion homeostasis (86)
Aspect: biological process
Evidence codes: IBA biological aspect of ancestor; IEA electronic annotation

Genes annotated directly (1):
- wfs1 (Wolfram syndrome 1 (wolframin)): acts upstream of or within, IEA | involved in, IBA

Genes annotated directly: involved in, IBA (5):
cib3, cib2, psen1, psen2, selenon

Further genes annotated to more specific terms (86):
anxa6, asph, atp13a1, atp13a2, atp13a3, atp13a4, atp13a5, atp13a5l, atp13a5l.2, atp13al, atp2a1, atp2a2, atp2a3, atp2b1, atp2b2, atp2b3, atp2c1, atp2c2, calcb, casr, cav1, cav2, cav3, cav3.2, ccdc47,
cd40, cherp, clcc1, dhrs7c, edn1, edn2, edn3, herpud1, inhbc, kcnh1, kcnk16, letm1, LOC100127794, LOC100487899, LOC100487926, LOC100488346, LOC100494846, LOC101730384, LOC116406486, mcu, mcub, mcur1, micu1, micu2, micu3,
pdzd8, pth1r, rgn, ryr1, ryr3, selenok, slc24a1, slc24a2, slc24a4, slc24a5, slc35g1, slc8a1, slc8a2, slc8a3, smdt1, stc1, stc2, stim1, stim2, sv2b, tgm2, thada, tmco1, tmem165, tmem178a,
tmem203, tmem64, tnfrsf11a, trpc1, trpc2, trpc3, trpc4, trpc5, trpc6, XB5932841, XB5937757
